Phenotype: abnormal establishment of tissue polarity
Species: Xenopus laevis
Database: Xenbase phenotype annotations
Description: Abnormal establishment of tissue polarity.
Identifier: XPO:0131714

Genes whose perturbation gives this phenotype (2):
- atp6v0c.L (ATPase, H+ transporting, lysosomal 16kDa, V0 subunit c L homeolog): mRNA injection PMID:21761475
- atp6v0c.S (ATPase, H+ transporting, lysosomal 16kDa, V0 subunit c S homeolog): mRNA injection PMID:21761475
